Transcription factor: DLX2 (distal-less homeobox 2)
Species: Homo sapiens
Database: ChEA3 tissue library, other lower GI
Content: genes co-expressed with the factor in samples of this tissue

Co-expressed genes (300):
L1CAM, AL034550.1, INA, SCRN1, SYS1-DBNDD2, PCDHGB5, NXPH4, CDK15, KIRREL1, DPY19L2P5, TPP1, ALPK2, ARHGAP23, GAL3ST2, AMOTL2, GDF1, ULBP2, CDH2, AC008522.1, SLC41A1, TXNRD1, OR1F1, SPRED2, SH3BP4, TRAM2,
ASNS, AJUBA, FADS1, GARS1, KIF3C, SCD, OLFML2A, EPB41L1, CCNI, AFAP1, SLC6A9, VAT1L, PRKCA, CYP2F2P, TRIB3, HEG1, TMEM151A, SYPL2, C1orf198, SLC7A5, SYNJ2, UCHL1, VAX2, ULBP3, OR2W3,
PCDHGC4, LTBP2, GORASP2, SERTAD2, ASAP1, ACTN4, ARCN1, UBAP2L, LOXL2, RAB7A, HCN2, ICAM5, SAMD4B, GPR176, GATAD2B, SLC1A5, SAP130, AHRR, FOLR3, AC004057.1, HTR1B, DKK3, LAMC1, OR2S2, INSYN2B,
VCL, EPAS1, FTL, TIMP2, EXT1, SHISA7, PPM1AP1, NID2, F2R, YWHAEP1, PCDHGA12, NTF4, RP11-577H5.5, PCDHGB7, FAF2, STC2, GLI2, GOLGA7, ELSPBP1, PXDN, SCAF4, FBXL7, PATL1, MPZL1, EHD3,
SLC7A11, THBS2, MSN, MKX, UBQLN2, NDST1, BRPF3, PCDHGA11, XPOT, HS3ST3A1, DDAH1, ECE1, TMEM185B, GJA3, SPOCK1, GBX2, MARCHF4, SERINC4, CALU, LOX, SCN8A, RAB3B, ZNF804A, BNC2, PCDHGA4,
RPSAP44, STXBP1, MAP1LC3B, PEAR1, POM121C, SYNGR3, OCRL, FAM167A, PRH1-PRR4, ST6GALNAC4P1, GLI3, UBE4B, CYFIP2, ALDH1L2, RP11-730A19.9, ZMAT3, FIGN, LASP1, MAP1B, TTYH3, CDC42EP3, BDKRB2, SSTR1, RPRD2, PLBD2,
DAG1, PSD2, APBA1, SLC8A3, SH3PXD2A, ZBTB4, CSNK2A2, RP5-878I13.2, SLC2A1, TNS3, PABPC1, IGF2R, ANTXR1, TEX261, SHROOM2, TPM4, TGOLN2, RP11-310H4.6, PEDS1-UBE2V1, FADS2, TGFBI, RP11-589M4.4, CRIM1, ELF4, ADRA1D,
PDGFD, KIF26B, SPMAP2L, AC000078.5, CHAC1, RIPPLY1, AC012065.5, RND3, SMCR8, MTND4P14, AKAP12, GS1-184P14.2, DHCR7, LARP1, YWHAQP6, AC009238.8, STS, CITED2, TGFBRAP1, RP11-100G15.7, BACE1, MFAP4, SMG7, WNK1, FOXO3B,
ACTN4P1, IARS1, C14orf132, MAGOH3P, TUBB8P2, LRP1, AC090094.1, AC254944.1, PCDHGA3, SRCAP, TAB2, FOXE1, HMGN1P2, PCDHGB1, KLF7, LAMP1, RP4-614C10.1, RPL31P61, PCDHGA7, PLSCR4, RP11-927P21.6, MYH9, OR2S1P, DUSP7, SLC2A10,
RAI1, UBE2V1, YARS1, PIGS, S100A5, TFAP2A, MLNR, KRTAP1-5, KLF17P2, DOCK11, MRAS, SBK2, POM121, KIF1A, CGB7, MID2, FBLN5, AC006987.4, NUAK1, NETO1, SH3D19, ABCA4, ABHD4, YBX1, HCFC1,
KDELR3, GNA12, ADM2, RNF182, SLC6A15, EGFR, DVL3, STAU1, CELSR3, RGMB, KRT38, PRAMEF8, GPNMB, IGF2BP2, FKBP9, ALX4, DYM, FAM43A, KLHL29, TRIM49B, TBC1D20, AC009237.16, SLC38A1, ARHGAP35, DPYSL2,
MAML2, NYAP1, EDA2R, ACTG1, DNM1P34, RHBDD1, FAM131C, GABRA5, PCDHGB2, RAB11FIP5, DLX4, S1PR3, MYO5A, SYT11, GSK3B, DCAF7, CALD1, NECAB2, ADIPOR1, CTC-534B23.1, ZCCHC14, ZMIZ1, MMP2, CUX1, ACVR1
